Xanthomonas oryzae pv. oryzae: curated Gene Ontology annotations
Source: UniProt-GOA
Evidence codes: ISS sequence or structural similarity

extracellular region (cellular component, GO:0005576)
- avrXa10 (Avirulence protein AvrXa10): located in, ISS

host cell nucleus (cellular component, GO:0042025)
- avrXa10: located in, ISS
